acromelic frontonasal dysostosis
Xenopus tropicalis, Alliance of Genome Resources disease annotations

A dysostosis characterized by cranium bifidum, severe hypertelorism, median cleft lip and palate, nasal bifurcation, brachycephaly, large fontanelle, tibial hemimelia, preaxial polydactyly of the feet and brain malformations and that has material basis in heterozygous mutation in the ZSWIM6 gene on chromosome 5q12.

Identifier: DOID:0060342
Synonyms: AFND; Toriello syndrome
Parent terms: is a autosomal dominant disease; is a Mandibulofacial Dysostosis
Evidence codes: IEA electronic annotation

Associated genes (1):
- zswim6 (zinc finger SWIM-type containing 6): implicated via orthology, IEA based on ZSWIM6 (Hsa)
